# negative regulation of alpha-beta T cell differentiation

Organism: Sus scrofa
Source: Gene Ontology annotations
Aspect: biological process
Evidence codes: IEA electronic annotation

Any process that stops, prevents, or reduces the frequency, rate or extent of alpha-beta T cell differentiation.

Genes annotated directly (2):
- GLI3 (GLI family zinc finger 3): involved in, IEA
- IHH (Indian hedgehog signaling molecule): involved in, IEA

Further genes annotated to more specific terms (15):
ANXA1, ASCL2, CBFB, CD69, FOXP3, IL2, JAK3, LOXL3, RC3H1, RC3H2, RUNX3, SMAD7, STAT5A, TBX21, ZBTB7B

Identifier: GO:0046639
Synonyms: down regulation of alpha-beta T cell differentiation; down-regulation of alpha-beta T cell differentiation; downregulation of alpha-beta T cell differentiation; negative regulation of alpha-beta T lymphocyte differentiation; negative regulation of alpha-beta T-cell differentiation; negative regulation of alpha-beta T-lymphocyte differentiation
Parent terms: is a negative regulation of T cell differentiation; is a negative regulation of alpha-beta T cell activation; is a regulation of alpha-beta T cell differentiation
Regulates: negatively regulates alpha-beta T cell differentiation
Child terms with annotated genes: negative regulation of CD4-positive, alpha-beta T cell differentiation (14); negative regulation of CD8-positive, alpha-beta T cell differentiation (1)
